# ALW-II-49-7

Organism: Homo sapiens
Source: Probes & Drugs

Targets (4):
- EPHB2 (EPH receptor B2): biochemical pActivity 7.4; cellular pActivity 7.0
- SRC (SRC proto-oncogene, non-receptor tyrosine kinase): biochemical pActivity 6.12
- DDR2 (discoidin domain receptor tyrosine kinase 2): inhibitor; biochemical pActivity 7.73
- DDR1 (discoidin domain receptor tyrosine kinase 1): inhibitor; biochemical pActivity 7.91; cellular pActivity 8.32
